Organism: Mus musculus
Source: miEAA, GO Annotations indirect mature

microRNAs (31):
mmu-miR-511-3p, mmu-miR-876-5p, mmu-miR-706, mmu-miR-3103-3p, mmu-miR-759, mmu-miR-3089-5p, mmu-miR-324-3p, mmu-miR-10a-5p, mmu-miR-3082-5p, mmu-miR-709, mmu-miR-136-5p, mmu-miR-665-3p, mmu-miR-17-5p, mmu-miR-546, mmu-miR-10b-5p, mmu-miR-1195, mmu-miR-5135, mmu-miR-804, mmu-miR-1927, mmu-miR-339-5p, mmu-miR-298-5p, mmu-miR-139-5p, mmu-miR-466i-3p, mmu-miR-582-5p, mmu-miR-1192,
mmu-miR-669f-3p, mmu-let-7b-5p, mmu-miR-495-3p, mmu-miR-3473c, mmu-miR-125b-5p, mmu-miR-1199-5p

microRNA set: regulation of cellular response to hypoxia (GO:1900037)
